# neurodevelopmental disorder with microcephaly, ataxia, and seizures

Organism: Rattus norvegicus
Source: Alliance of Genome Resources disease annotations
Evidence codes: IEA electronic annotation

An autosomal recessive intellectual developmental disorder characterized by global developmental delay and early-onset seizures that has material basis in homozygous or compound heterozygous mutation in the SARS1 gene on chromosome 1p13.

Associated genes (1):
- Sars1 (seryl-tRNA synthetase 1): implicated via orthology, IEA based on SARS1 (Hsa)

Identifier: DOID:0070754
Synonyms: NEDMAS; SARS1-related condition; SARS1-related disorders
Parent terms: is a autosomal recessive intellectual developmental disorder; is a microcephaly
